Organism: Homo sapiens
Source: Harmonizome dataset GeneRIF Biological Term Annotations
Set type: biological term
Association: gene-biological term associations from literature-supported statements describing functions of genes
Measurement: association by literature curation

Genes (89):
HLA-DRB1 SERPINB6 GJB6 GSTM1 OPA1 P2RX2 RNR2 TMPRSS3 HSPA1L KCNJ10 SLC26A5 HMX3 MYO1F GJB3 GIPC3 MYO6 SLC26A4 COCH CFH SERAC1 DFNA24 HSPA1B GATA3 F2 ANOS1
F5 PTPRJ IL6 HGF SLC19A2 GPSM2 TMC1 NGF CDKN1C EYA4 BSND PMP22 ITGA2 POU4F3 KCNQ4 COL2A1 USH2A SLC29A3 EDN1 TXN TECTA TMIE MYO1A COQ6 NOS3
TBX4 SMPX MBL2 HARS2 OTOGL MIF HSPA1A RFT1 USH1C AK2 MYO1C LRTOMT COL9A3 KCNQ1 OTOG FGFR3 ITGB3 NLRP3 CEP250 CLCNKB PCARE ATP6V1B1 POLG PRPS1 CLCNKA
GJB2 MYH9 HMX2 MTHFR FGF3 HLA-DQB1 MYO15A ACTG1 DFNB40 WFS1 LHX3 MT-TS1 TBX2 CABP2

Gene list: sensorineural
